Organism: Danio rerio
Source: Alliance of Genome Resources disease annotations
Evidence codes: IEA electronic annotation

Associated genes (1):
- eif2ak2 (eukaryotic translation initiation factor 2-alpha kinase 2): implicated via orthology, IEA based on EIF2AK2 (Hsa)

Disease: dystonia 33
A dystonia characterized by a neurologic disorder with onset of focal or generalized dystonia in the first decades of life (from early childhood to adolescence) that has material basis in heterozygous mutation in the EIF2AK2 gene on chromosome 2p22.
Identifier: DOID:0060940
Synonyms: DYT33
Parent terms: is a autosomal dominant disease; is a autosomal recessive disease; is a dystonia
